DG(18:3n6/0:0/22:2n6)
Homo sapiens, Harmonizome dataset HMDB Metabolites of Enzymes

Link: http://www.hmdb.ca/metabolites/HMDB56300
Set type: metabolite
Association: protein-metabolite associations by manual literature curation
Measurement: association by literature curation

Genes (108):
AGK, AKAP13, ARAF, ARHGAP29, ARHGAP45, ARHGEF2, ARHGEF28, AWAT1, AWAT2, BRAF, CDC42BPA, CDC42BPB, CDC42BPG, CDIPT, CDS1, CDS2, CEL, CHPT1, CIT, DAGLA, DAGLB, DEF8, DGAT1, DGAT2, DGAT2L6,
DGKA, DGKB, DGKD, DGKE, DGKG, DGKH, DGKI, DGKK, DGKQ, GAL3ST1, GMIP, KSR1, KSR2, LIPC, LIPE, LIPF, LIPG, LPL, MOGAT1, MOGAT2, MOGAT3, MYO9B, PCYT1A, PGS1, PITPNM1,
PLCB1, PLCB2, PLCB3, PLCB4, PLCD1, PLCD3, PLCD4, PLCE1, PLCG1, PLCG2, PLCH1, PLCH2, PLCZ1, PLEKHM1, PLEKHM3, PLPP1, PLPP2, PLPP3, PNLIP, PNLIPRP1, PNLIPRP2, PNLIPRP3, PNPLA2, PNPLA3, PNPLA4,
PRKCA, PRKCB, PRKCD, PRKCE, PRKCG, PRKCH, PRKCI, PRKCQ, PRKCZ, PRKD1, PRKD2, PRKD3, RAF1, RAPGEF2, RASGRP1, RASGRP2, RASGRP4, RASSF1, ROCK1, ROCK2, SGMS1, SGMS2, SLC27A1, STAC3, TNS2,
TRPC3, TRPC6, TRPC7, UNC13A, UNC13B, UNC13C, VAV2, VAV3
